Organism: Xenopus laevis
Source: Alliance of Genome Resources disease annotations
Evidence codes: IEA electronic annotation

Associated genes (11):
- col17a1.L (collagen, type XVII, alpha 1 L homeolog): implicated via orthology, IEA based on COL17A1 (Hsa)
- col17a1.S (collagen, type XVII, alpha 1 S homeolog): implicated via orthology, IEA based on COL17A1 (Hsa)
- itga3.L (integrin subunit alpha 3 L homeolog): implicated via orthology, IEA based on ITGA3 (Hsa)
- itga3.S (integrin subunit alpha 3 S homeolog): implicated via orthology, IEA based on ITGA3 (Hsa)
- itga6.L (integrin subunit alpha 6 L homeolog): implicated via orthology, IEA based on ITGA6 (Hsa)
- itga6.S (integrin subunit alpha 6 S homeolog): implicated via orthology, IEA based on ITGA6 (Hsa)
- itgb4.L (integrin subunit beta 4 L homeolog): implicated via orthology, IEA based on ITGB4 (Hsa)
- itgb4.S (integrin subunit beta 4 S homeolog): implicated via orthology, IEA based on ITGB4 (Hsa)
- lama3.L (laminin subunit alpha 3 L homeolog): implicated via orthology, IEA based on LAMA3 (Hsa)
- lamb3.S (laminin subunit beta 3 S homeolog): implicated via orthology, IEA based on LAMB3 (Hsa)
- lamc2.L (laminin subunit gamma 2 L homeolog): implicated via orthology, IEA based on LAMC2 (Hsa)

Disease: junctional epidermolysis bullosa
An epidermolysis bullosa that is characterized by recurrent blistering located in the lamina lucida of the basement membrane secondary to minor trauma, which can cause limited wounds, dehydration, electrolyte abnormalities, severe infection, among other issues, and has material basis in mutation in genes related to laminin 332, which strengthens the skin.
Identifier: DOID:3209
Synonyms: congenital junctional epidermolysis bullosa; epidermolysis bullosa junctionalis; epidermolysis bullosa progressiva; Herlitz's disease; Herlitz disease
Parent terms: is a epidermolysis bullosa
Child terms with annotated genes: junctional epidermolysis bullosa with pyloric atresia (4)
